Phenotype: post-anal tail morphogenesis
Organism: Danio rerio
Source: ZFIN single-gene phenotypes, by affected structure or process
Aspect: biological process
The process in which a post-anal tail is generated and organized. A post-anal tail is a muscular region of the body that extends posterior to the anus. The post-anal tail may aid locomotion and balance.
Identifier: GO:0036342
Parent terms: is a anatomical structure morphogenesis

Genes whose perturbation gives this phenotype (25):
- lmo7b (LIM domain 7b): (disrupted) WT + MO1-lmo7b ZDB-PUB-081203-21
- nrarpa (NOTCH regulated ankyrin repeat protein a): (disrupted) WT + MO1-nrarpa ZDB-PUB-051019-12
- rhoab (ras homolog gene family, member Ab): (disrupted) WT + MO1-rhoab ZDB-PUB-050718-9; (disrupted) WT + MO2-rhoab ZDB-PUB-050718-9
- lef1 (lymphoid enhancer binding factor 1): (disrupted) WT + MO1-lef1 ZDB-PUB-051019-12
- tll1 (tolloid-like 1): (having extra processual parts post-anal tail morphogenesis) tll1<tc263a/+>; c161Tg ZDB-PUB-110603-16; (disrupted) tll1<tc263a/+>; c161Tg ZDB-PUB-110603-16; (having extra processual parts post-anal tail morphogenesis) WT + MO2-tll1 ZDB-PUB-110603-16; 3 more
- wnt3a (wingless-type MMTV integration site family, member 3A): (disrupted) AB + MO1-wnt3a ZDB-PUB-050318-19
- dnaaf1 (dynein axonemal assembly factor 1): (process quality) WT + MO3-dnaaf1 ZDB-PUB-100302-5
- desi2 (desumoylating isopeptidase 2): (disrupted) TU + MO1-desi2 ZDB-PUB-080616-12
- metap2b (methionyl aminopeptidase 2b): (disrupted) WT + MO1-metap2b ZDB-PUB-060921-27
- wnt8a (wingless-type MMTV integration site family, member 8a): (disrupted) AB + MO1-wnt8a + MO2-wnt8a ZDB-PUB-050318-19
- wnt5b (wingless-type MMTV integration site family, member 5b): (disrupted) WT + MO1-wnt5b ZDB-PUB-060921-27; (disrupted) wnt5b<unspecified/unspecified> ZDB-PUB-060921-27
- agrn (agrin): (disrupted) WT + MO1-agrn ZDB-PUB-061205-2
- arrb1 (arrestin, beta 1): (delayed) WT + MO1-arrb1 ZDB-PUB-091120-6
- tbxta (T-box transcription factor Ta): (disrupted) tbxta<tc41/tc41> ZDB-PUB-970210-9; (disrupted) tbxta<tc41/tc41> ZDB-PUB-020708-6; (disrupted) tbxta<b160/b160> (AB) ZDB-PUB-970210-9; 1 more
- pink1 (PTEN induced kinase 1): (arrested) AB + MO1-pink1 + MO2-pink1 ZDB-PUB-080826-16
- cga (glycoprotein hormones, alpha polypeptide): (disrupted) WT + MO1-cga ZDB-PUB-080722-6
- wnt11f2 (wnt 11, family member 2): (disrupted) TU + MO2-wnt11f2 ZDB-PUB-080616-12
- zeb2a (zinc finger E-box binding homeobox 2a): (disrupted) WT + MO2-zeb2a ZDB-PUB-080327-2; (disrupted) WT + MO1-zeb2a ZDB-PUB-080327-2
- zeb2b (zinc finger E-box binding homeobox 2b): (disrupted) WT + MO2-zeb2b ZDB-PUB-080327-2; (disrupted) WT + MO1-zeb2b ZDB-PUB-080327-2
- gpc4 (glypican 4): (having extra processual parts post-anal tail morphogenesis) gpc4<fr6/fr6> ZDB-PUB-110603-16; (disrupted) gpc4<fr6/fr6> ZDB-PUB-110603-16; (disrupted) gpc4<fr6/+>; c161Tg ZDB-PUB-110603-16; 1 more
- smad5 (SMAD family member 5): (having extra processual parts post-anal tail morphogenesis) smad5<dty40/dty40> ZDB-PUB-110603-16; (disrupted) smad5<dty40/dty40> ZDB-PUB-110603-16; (disrupted) smad5<dty40/+> ZDB-PUB-110603-16; 1 more
- fxr1 (FMR1 autosomal homolog 1): (disrupted) WT + MO1-fxr1 ZDB-PUB-090807-7; (disrupted) WT + MO2-fxr1 ZDB-PUB-090807-7
- tbx16 (T-box transcription factor 16): (disrupted) tbx16<b104/b104> (AB) ZDB-PUB-970210-12
- bmp7a (bone morphogenetic protein 7a): (having extra processual parts post-anal tail morphogenesis) bmp7a<ty68a/ty68a> ZDB-PUB-110603-16; (disrupted) bmp7a<ty68a/ty68a> ZDB-PUB-110603-16
- cdh2 (cadherin 2, type 1, N-cadherin (neuronal)): (disrupted) cdh2<tm101/tm101> ZDB-PUB-070912-10; (disrupted) cdh2<m117/m117> (AB) ZDB-PUB-970210-22; (disrupted) cdh2<tb8/tb8> ZDB-PUB-070912-10; 1 more
